# olomoucine II

Organism: Homo sapiens
Source: Harmonizome dataset CTD Gene-Chemical Interactions
Set type: chemical
Association: gene-chemical associations by manual literature curation
Measurement: association by literature curation

Genes (7):
- CDK2 (cyclin dependent kinase 2)
- CDK7 (cyclin dependent kinase 7)
- CDK9 (cyclin dependent kinase 9)
- CDKN1A (cyclin dependent kinase inhibitor 1A)
- MDM2 (MDM2 proto-oncogene)
- RPL11 (ribosomal protein L11)
- TP53 (tumor protein p53)

Link: http://ctdbase.org/detail.go?type=chem&acc=C475587
